Transcription factor: ZNF45 (zinc finger protein 45)
Species: Homo sapiens
Database: ChEA3, ARCHS4 co-expression library
Content: the 300 genes whose expression follows the factor's most closely across public RNA-seq samples

Co-expressed genes (300):
GAREM1 ZNF732 IGKV1-32 RPL23AP32 OR8G7P ZCCHC3 VN1R21P SHCBP1 RBMY2NP AGFG1 TMPO RPL31P52 TRIM33 FDPSP3 TPP2 ZNF859P NME6 TERF1P5 BTBD3 ZNF583 RFX7 PGM5P4 NDC80 UBA2 ZNF493
CFAP36 GNAI3 CEP152 ANKRD44 ZNF529 XPO5 KLHL15 PRKDC BLTP2 SLC25A6P4 ARHGAP11B GFM2 DTL MPPED2 RPL7P49 ZNF711 JADE1 HNRNPLL LETM1P2 EXO1 SDK1 HNRNPU KIF11 NKX2-4 ZNF479
HMGB1P48 KIF23 ZSCAN31 PPWD1 KIF7 RASSF1 ALG10B FUT4 WDR11 RPL23AP3 ZBED5 PARP1 TCP11X1 SLC35A5 FANCI ZNF92 GTF2IRD2B NUP155 EDRF1 TICRR SUPT16H FOXJ3 RIOK1 MSH6 QRICH1
NONO G3BP1 TFEC ZNF160 ARL5A MC1R RRM2 CSE1L CENPI VN1R20P IRS4 GUSBP9 URB2 DEPDC1B SERF2 DHX9 TRA2B PREP NPIPA8 CHCHD2P3 CCSAP XPO1 ZNF207 ZNF227 DCANP1
FEN1 CENPN BOLA2P2 ABCE1 DDX3X IQUB SLC39A9 TOPBP1 MCM3 PPP1R3D TMPRSS11GP CCNP DEK ZNF146 SRSF1 NEMP1 SPDYE20P SIPA1L2 HSD17B7P2 NUP205 BRCA1 MYO16 CAPRIN1 CIP2A METTL17
NUP160 HELLS ARHGAP11A NUP133 NDC1 OR1AB1P TTI1 DNA2 KIF20A ZSCAN2 NUP153 CDK5P1 LDHB WDHD1 NIP7 RBM15 MCM10 ZNF850 DHX15 BLM MMS19 POLA1 CDC25A ZNF300 HAUS6
ZNF544 MPHOSPH9 TMLHE ZNF772 HASPIN ZEB2P1 PDSS1 NCAPG XRCC5 RACGAP1 MT-ND3 BARD1 HMGB3P5 CNOT1 TCF12 HSPA8 SRSF10 AQR MRPL30P1 COX4I1 GPR179 PGAP1 PPDPF ATAD2 USP1
PDP1 COX5B TUBB TBC1D20 HNRNPC EIF3E BCLAF1 POLR2J2 STARD7 MSH2 ZBTB20 NLGN4Y INTS14 WBP2 HELZ SF3B3 NOA1 IARS1 KIF18A NCAPD2 PNKD NSD1 POLE3 ATP6V0C CHD8
CKAP2 NOC3L PLA2G4D ELOB IPO5 SMC1A ZC2HC1A ZNF519 OTUD4 SLFN11 RIF1 UBFD1 XRCC6 TMX1 LMNB1 HEATR1 ZDBF2 SRSF2 DEPDC1 ATAT1 RAD18 ISCUP1 CAMTA2 MGA BUB1B
GRAMD1C RPL23AP4 NETO2 MTMR9 PHF6 PDE6D ASPM CACNG5 METTL4 CAND1 MAK16 EEF1A1 STIL TNPO1 ZNF534 SLC25A23 HNRNPF SPC24 PID1 ATAD2B SEZ6L2 SYT7 ACTG1P16 CRNKL1 MT-ND6
KIAA0513 DNAJB2 KRTAP21-1 DHX8 DDX5 CDCA7L COX8A PDS5A PA2G4 CCT8 MT-ND1 MASTL RPS4X SMC4 SPAG5 ZSCAN30 GPR52 SLC25A13 UNG EIF4B LRPPRC AGPAT5 DAB2IP SEC23IP EIF3L
GTF3C4 SMARCAD1 RBM12 ZNF782 CAMK2N1 NUDT21 TOP2A HNRNPA1 PPP4R2 WDR36 ANAPC1 LARS1 PPP2R2C KIF4A SERBP1 GDI2 MCM7 S100PBP MCM8 PCNA ZKSCAN8 ILF2 TRRAP WDR3 RRP1B
